CFAP70 (Homo sapiens): relations recorded in curated interaction databases

CFAP70 interacts with OBSL1 (BioGRID) [PMID 31343991].